# nucleus (part 2 of 2)

Organism: Sus scrofa
Source: Gene Ontology annotations
Aspect: cellular component
Further genes annotated only to more specific terms: 805
Evidence codes: EXP inferred from experiment; IBA biological aspect of ancestor; IC inferred by curator; IDA direct assay; IEA electronic annotation; ISO sequence orthology; ISS sequence or structural similarity

A membrane-bounded organelle of eukaryotic cells in which chromosomes are housed and replicated. In most cells, the nucleus contains all of the cell's chromosomes except the organellar chromosomes, and is the site of RNA synthesis and processing. In some species, or in specialized cell types, RNA metabolism or DNA replication may be absent.

Genes annotated directly: is active in, IBA | located in, IEA, continued:
ZFP28, ZFP37, ZFP64, ZFP69B, ZFP90, ZFP92, ZFPM1, ZFX, ZGLP1, ZGPAT, ZGRF1, ZHX2, ZIC1, ZIC2, ZIC4, ZIC5, ZKSCAN1, ZKSCAN2, ZKSCAN4, ZKSCAN5, ZKSCAN8, ZMYND8, ZNF10, ZNF112, ZNF114,
ZNF133, ZNF134, ZNF135, ZNF140, ZNF142, ZNF143, ZNF146, ZNF16, ZNF165, ZNF169, ZNF174, ZNF177, ZNF18, ZNF180, ZNF181, ZNF182, ZNF184, ZNF189, ZNF2, ZNF202, ZNF207, ZNF213, ZNF215, ZNF217, ZNF219,
ZNF227, ZNF23, ZNF232, ZNF235, ZNF236, ZNF239, ZNF24, ZNF248, ZNF250, ZNF251, ZNF260, ZNF263, ZNF268, ZNF274, ZNF276, ZNF280B, ZNF280D, ZNF283, ZNF287, ZNF292, ZNF296, ZNF311, ZNF316, ZNF317, ZNF319,
ZNF322, ZNF326, ZNF329, ZNF331, ZNF333, ZNF341, ZNF35, ZNF354B, ZNF358, ZNF366, ZNF367, ZNF382, ZNF383, ZNF384, ZNF385D, ZNF391, ZNF396, ZNF397, ZNF398, ZNF404, ZNF408, ZNF410, ZNF423, ZNF432, ZNF436,
ZNF438, ZNF444, ZNF445, ZNF449, ZNF451, ZNF454, ZNF461, ZNF470, ZNF471, ZNF473, ZNF48, ZNF483, ZNF488, ZNF496, ZNF502, ZNF503, ZNF507, ZNF513, ZNF514, ZNF516, ZNF518A, ZNF518B, ZNF521, ZNF527, ZNF529,
ZNF536, ZNF544, ZNF550, ZNF554, ZNF558, ZNF565, ZNF566, ZNF568, ZNF569, ZNF570, ZNF572, ZNF574, ZNF575, ZNF577, ZNF581, ZNF582, ZNF583, ZNF584, ZNF594, ZNF599, ZNF605, ZNF606, ZNF609, ZNF613, ZNF614,
ZNF619, ZNF623, ZNF624, ZNF628, ZNF629, ZNF630, ZNF638, ZNF644, ZNF648, ZNF649, ZNF653, ZNF654, ZNF658, ZNF660, ZNF664, ZNF668, ZNF672, ZNF683, ZNF684, ZNF689, ZNF691, ZNF692, ZNF697, ZNF7, ZNF70,
ZNF703, ZNF704, ZNF71, ZNF710, ZNF711, ZNF713, ZNF74, ZNF75D, ZNF76, ZNF768, ZNF770, ZNF771, ZNF772, ZNF773, ZNF777, ZNF782, ZNF783, ZNF784, ZNF787, ZNF789, ZNF79, ZNF793, ZNF8, ZNF804A, ZNF81,
ZNF829, ZNF830, ZNF835, ZNF852, ZNF865, ZNF891, ZNF892, ZNHIT3, ZPR1, ZRANB1, ZSCAN10, ZSCAN12, ZSCAN16, ZSCAN20, ZSCAN23, ZSCAN25, ZSCAN26, ZSCAN29, ZSCAN30, ZSCAN31, ZSCAN9, ZUP1

Genes annotated directly: is active in, IBA; IEA | located in, IEA (29):
- SUV39H2 (SUV39H2 histone lysine methyltransferase)
- HELQ (helicase, POLQ like)
- RBX1 (ring-box 1)
- PPARD (peroxisome proliferator activated receptor delta)
- PSMB2 (proteasome 20S subunit beta 2)
- ZNF652 (zinc finger protein 652)
- PSMB3 (proteasome 20S subunit beta 3)
- RAX (retina and anterior neural fold homeobox)
- NCAPG2 (non-SMC condensin II complex subunit G2)
- IPO4 (importin 4)
- ZFP91 (ZFP91 zinc finger protein, atypical E3 ubiquitin ligase)
- ZHX1 (zinc fingers and homeoboxes 1)
- L3MBTL3 (L3MBTL histone methyl-lysine binding protein 3)
- MAFB (MAF bZIP transcription factor B)
- WEE1 (WEE1 G2 checkpoint kinase)
- CUL4B (cullin 4B)
- ZHX3 (zinc fingers and homeoboxes 3)
- FOXI3 (forkhead box I3)
- CBFA2T3 (CBFA2/RUNX1 partner transcriptional co-repressor 3)
- TLE3 (TLE family member 3, transcriptional corepressor)
- ZNF212 (zinc finger protein 212)
- ARID3C (AT-rich interaction domain 3C)
- PSMB1 (proteasome 20S subunit beta 1)
- SMARCA1 (SWI/SNF related, matrix associated, actin dependent regulator of chromatin, subfamily a, member 1)
- CUL5 (cullin 5)
- MYF5 (myogenic factor 5)
- STAT2 (signal transducer and activator of transcription 2)
- PRDM10 (PR/SET domain 10)
- SNIP1 (Smad nuclear interacting protein 1)

Genes annotated directly: located in, IEA (2228):
DYRK1A, DUS1L, MED17, TNP4, DSP, MED20, TIAL1, DTX3, PTPN20, BPTF, INTS13, MED27, KDM3B, UPRT, LOC100516085, ZNF281, ARMC8, A0A4X1T5V1, ZNF786, KIF4A, JMJD1C, NAA50, TFPT, ZNF821, TNK2,
TXNL1, WDTC1, A0A5G2RBH8, PKM, DIS3, IGF2R, TBXT, KAT2B, PTPRN, TSC2, TAF4B, MNS1, ZYX, HNRNPDL, PRDX6, FANK1, SNF8, LCORL, LOXL3, PSME3, OTUD4, RNPS1, PBRM1, HDAC9, MRPL19,
RBPMS2, WWTR1, YWHAZ, MED6, THOC7, KDM6B, LONP2, SMC2, MMP12, WAS, AHNAK, CWC27, ZNF467, TFCP2, FIRRM, MED23, NME8, HTATSF1, SKIC2, ACAD11, BAZ1A, CBLL1, BMS1, NME1, PRSS23,
YTHDF2, LYRM4, FKBP6, CACTIN, MED31, NDN, PRDM7, A0A8W4FMG0, DUSP11, PRDM11, CSTF1, MED26, A0A8W4FQ06, GPS1, RD3, NCOA6, PYCARD, GTF2H1, FGF10, MCM10, HEXD, PRKCG, KDM6A, CENPK, SH2B1,
SETX, ZDHHC18, DUSP26, CWC15, SNRNP27, LOC100622780, RBBP5, SKP2, GINS3, PMF1, GCH1, TERF1, CENPE, MCMBP, MAGOHB, SAP130, AFF4, SPHK2, PPP1R13B, SYCE1, POLR3E, TASOR, KANSL3, SMIM45, TXK,
ZBTB34, RITA1, ANKRD37, NCL, CASP7, ZNF3, RUNX2, PROP1, PBX3, TADA1, VEGFA, A0A8W4F9F6, A0A5G2QS04, CGRRF1, USP50, FAF1, LOC110255312, FIP1L1, PMS2, ILRUN, MTA3, NIPBL, NABP2, LGALS3, TRAPPC12,
HHEX, EEFSEC, ASCL4, DFFB, ZNF84, HCLS1, SFR1, NR2C2, EXOSC5, ACTR8, BAZ2B, SH3BGRL3, POLR1D, IFT74, ASH2L, RORA, PIK3R1, GEMIN8, TJP3, MECOM, RBPJ, A0A4X1VK25, GINS4, DZIP1, A0A8W4FQ02,
POLR2K, POLR3D, STAT6, GRK5, CLN3, RBM23, BRCC3, MEX3C, NCAPD2, TPP2, SRCAP, MBD3, MCRIP1, NRBF2, PHB1, ZNF385B, DXO, EPM2AIP1, FTO, PIP4K2B, A0A8W4F6V0, PES1, TSC22D4, MED4, C6H19orf33,
FMN2, SF3A2, MYPN, NRIP2, OGFOD1, A0A8W4F7K5, NAA30, RGS3, CWC25, AGL, INTS6, SEBOX, KBTBD2, MGMT, RNF10, MEX3D, KMT2B, NUAK1, TRIM39, A0A8W4FFU4, XPO7, F1RWZ8, MAPKBP1, CDK11, LRR1,
HSPA4L, MDM2, UTP18, TAF8, HOXA4, ALKBH5, USP11, LOC100627283, HYPK, UBA2, A0A8W4F9T1, SETBP1, RIOX2, FERMT2, TEN1, PWWP2B, PRKCI, GRAP2, KCTD10, DDX23, POLA2, A0A5G2QNF9, PDPK1, NXT2, TRIM32,
STRIP1, EPB41, PAN3, NASP, SRGAP2, HNRNPH3, HINT3, SETD5, GSKIP, DERA, IFIH1, RERE, DHX9, DYNLT3, EGR3, POU6F2, INTS12, BABAM2, AFMID, SESN2, C11orf98, SHPRH, EAF2, ZNF148, OTUD5,
RPP25L, NAA11, RAVER1, RIDA, PAGR1, TRIB3, MACO1, HCFC2, ARRB2, FRA10AC1, A0A287B214, MED13, ZBTB2, NUDT12, POLR2F, POU3F4, TIGAR, F1S0K0, ZNF304, DIAPH3, PRPF6, THOC1, ASPM, PRPF19, F1SHL4,
PCID2, SPO11, POLR2M, SYK, VEZF1, NPM2, VPS4A, USP21, MED8, DMP1, PRPF3, GEM, HDX, EME2, TUB, RBM3, PNCK, HPSE, A0A287A7T3, POLE3, THAP12, SGF29, EZH2, NOB1, SNU13,
A0A8W4F856, MACROD1, CERS3, GTF2A1, ZBTB14, AIFM2, BRMS1, CENPL, SKIC3, EEF2, LUZP1, AURKC, SNW1, PIK3R2, UBE2O, MBNL3, NFATC2IP, CPSF7, TRIM68, SRC, DYNC1I1, PYROXD1, A0A8D0P6A0, DNAJB11, ADCY10,
UBA7, LUC7L, RPS18, MCM2, WDR74, FSTL3, SUDS3, MAGI3, DHX38, A0A8W4FA44, ZFP69, SURF6, A0A287BNZ4, COPS7A, SAP30, HEMK2, MEX3B, ZNF687, NUB1, ELOF1, RBM10, AFF2, XAB2, WIZ, CASP6,
TCF7L1, SDE2, RGS17, METTL4, POLR3H, MRI1, ZNF200, MSL3, PGBD1, CENPN, RTRAF, CRADD, GATAD2B, MAPKAP1, CREBZF, RPRD1B, SPATA4, COPS8, ADRA1A, KHSRP, FAM193B, TRMT5, GFI1, EIF4G1, DIAPH1,
TBX2, ASCL5, MRE11, AGFG1, LSM5, MEIS1, SNRNP25, SRSF9, KPNA3, CASP9, ZNF567, SYCP2, ANAPC4, ESF1, TJP2, CREM, GID8, SHOC2, POP1, ALYREF, TBL1XR1, RBM12, SNRNP35, ZNF592, VPS37A,
YWHAQ, RBM47, CDC73, RPL23A, A0A8W4FPS5, MAB21L2, NFYB, SF3B5, CD2BP2, ZFP82, SACS, BTBD7, ISY1, RBM22, TXNL4A, KMT2C, AKAP7, CNOT9, RFFL, AGER, PKN2, SRP14, A0A5G2QN49, NUBP2, RBM8A,
EDC4, BACH2, SCAND1, SNRNP70, EIF2S1, DHCR24, PPP1CC, GTF2E1, RBM17, WDHD1, DDX39A, AEBP2, PIR, YAP1, SNRPA, NAA15, SIPA1, HMGXB3, CASC3, FBL, SAP25, TAGLN3, SNRPD1, A0A8W4F6S3, OTP,
WDR37, POLR2A, SPC24, MMS22L, ENOPH1, DHX32, GYG2, ASXL3, ZNF462, HELB, PML, ZNF510, IMPDH2, SRRT, ZNF622, HORMAD2, EIF3E, ZFP30, RYK, PRPF4, S100A16, GPATCH3, PLEKHA1, LMNB1, MAP2K7,
HDAC4, STAP1, RUVBL1, COPS2, APLP2, LOC100513450, NUP205, KDSR, FIZ1, BARD1, UBAP2L, TCF12, DDN, A0A480J3A4, A0A286ZLJ2, MN1, RB1CC1, REXO2, IPO9, SNRPF, NUP43, MBIP, NUFIP2, ARPC1A, APPBP2,
MAD2L1, PLSCR1, DDX20, ZNF655, CSE1L, MED19, MINDY3, SDCBP2, PMCH, SNAPC3, CNOT2, A0A287AXZ0, CBX5, RNF151, F1SCM4, PDCD11, ZC3H6, ZNF175, ZBTB6, ZNG1, ZBTB17, BCAS3, ANAPC7, AGBL5, CSTF2,
API5, PATZ1, CDC26, OGA, BRCA2, RNF38, GATA2, SNRPG, MAML3, IKZF3, UHRF2, RAB3IP, TNIK, STN1, LUC7L2, CPSF4, MED11, TRIM11, GLYR1, A0A8W4FGL5, UBR2, KANSL2, SFRP4, HNRNPLL, ACTR5,
SH3BGR, GTF2F1, WDR83, TIPIN, SYCE2, CNOT8, ANAPC1, A0A8W4FBC1, DFFA, ZNF34, ELOB, LOC102165807, FKBP4, GEN1, BTK, E2F7, TAF1D, CBS, PRR19, POLR1A, HSPB3, CTDNEP1, FANCF, EIF2AK2, DHX15,
SLX1A, LOC106504268, PDGFRA, ZNF22, TPT1, ZNF792, NFYA, AIFM1, XRCC3, SERF1B, NUTF2, METTL13, SOCS7, A0A8W4FJX4, IMP3, ELOA, PTGIS, ZNF541, RPA2, RAVER2, GEMIN2, ARL4A, NF2, LOC106506400, NHP2,
PLEKHA2, ACD, RAD51AP1, TENT4A, FIGLA, TRIM6, C2orf49, LSM11, YAE1, SAAL1, PIK3CB, NPAS2, PALLD, TRIM28, C6H1orf174, GPS2, PLAAT1, AKAP17A, EFNB1, INAVA, ATP1B4, ELF5, SLFN14, ARPC1B, HDAC7,
RANBP3L, CRHBP, BABAM1, E2F3, A0A8W4FAS7, NPEPPS, APPL2, TYK2, ZNF32, NXT1, ALKBH3, PSMC4, BCL9, CHD9, INTS5, TCF7L2, RNF111, PCF11, TNIP1, MALT1, PPP1R1B, UACA, CREB1, NUDCD1, EIF1,
BTAF1, ACACB, LEO1, SH3BGRL, A0A8W4FCN4, POT1, CPSF6, TAF5, VHL, EP400, NOP2, S100A12, TAFA2, NABP1, ITGB3, CFAP36, MED10, CFDP1, AFF3, CTDSPL2, SMURF2, TNKS, CREBBP, HMGB3, SIRAL1,
DGKQ, MVB12B, SMAD7, WDR12, LEF1, DPY30, SMG6, PCGF6, PFDN2, BECN1, LOC100519606, A0A4X1USS0, TAF6L, DRG2, CDKN2AIP, CACNA1A, TRIM69, SF3A1, NOCT, PLCD4, GCDH, A0A5G2QKX6, DBX1, A0A8W4FNC5, CXXC1,
EXOSC8, INTS4, DQX1, RBM19, TBPL2, MAPKAPK5, VCPIP1, PTPN23, ZFR, XRCC5, TERT, IGFN1, WWC1, FLYWCH1, GH1, MAML2, SAE1, SOX13, RORB, NOVA1, ZBTB33, PPM1G, TSSK6, RECQL, MIS18BP1,
ZNF362, IKZF4, ZNF740, BCLAF1, IPO8, ELP2, IPO7, PPID, PTBP2, SNTG1, MLLT3, TRIP12, GTF2H2C, A0A8W4FH65, DNA2, LHX6, CINP, ZNF26, K7GSY4, MYOZ1, FHOD1, GPKOW, TRERF1, CNOT1, PIAS1,
CABIN1, HTT, SET, SNAPC5, INTS3, SUZ12, IKBKB, PPP4R3B, PLSCR3, THUMPD2, A0A8W4FE12, PCGF3, PHF10, RAD50, SH3BP4, ZFP36L2, ELL, STK40, SBDS, RBM15, ZMAT4, MKRN2, MCPH1, MCM9, CENPW,
CPLX2, RFWD3, MBNL2, PRMT7, TNKS2, PAX9, VIRMA, RBM14, POLI, GTF2H5, ZBTB44, MIER2, PDCD4, MED25, HECA, MCCC1, TIMELESS, PRDX5, RAB28, CALCOCO1, ATF6B, BAX, EXOSC9, PTPN6, POU5F1,
NANOS2, YBX1, TRIM35, VXN, A0A8W4F929, CLK4, WAPL, LIN9, USP45, FAM193A, ITK, PHF5A, A0A287AZB7, UPF3B, RAN, NCOR1, STRADB, POLR1B, TELO2, SRSF7, PTOV1, ZBTB12, MRGBP, RCOR1, HDAC6,
IPO13, TPRKB, SRPK2, DCP1B, TARS3, SIAH1, GPN1, EVC2, BACC1, TEAD4, BOK, PRC1, HOXD4, DDB1, FGD2, ORC4, SALL1, MAP1S, TH, MBNL1, KIF22, SALL2, MED12L, PPP4R3C, PNMA5,
PSMC3IP, POU2F2, ZBTB39, ASXL1, EPN3, MTA1, SYF2, SUN1, A0A287A617, PSMB8, HLX, RPE65, RNF187, RRP12, A0A8W4FJN0, CTPS2, F1SMB6, DUSP23, PIAS2, SAXO6, BKGD, ANAPC5, LOC100737823, TAF3, DTNBP1,
HDLBP, PAN2, POU4F3, UPF3A, EPC1, CSNK2A2, SELENBP1, UNC45A, POLR2B, RMND5A, GTF2F2, A0A4X1SY47, STPG1, GTF2A2, WDR11, KRCC1, ZNF674, PCGF2, DHX8, DKC1, ENY2, DLC1, ZCCHC7, ERRFI1, KDM3A,
A0A8W4FIM7, DTX3L, HIC2, HDGFL3, CENPM, SMARCAL1, KANSL1, SPIN4, SMG7, MLLT1, RSRP1, SNX10, SVEP1, CHUK, URGCP, SPMIP6, CEP43, NEDD4, FLAD1, TCTN3, NUBP1, PCGF1, A0A8D1E428, PTPN14, FHL3,
SPDL1, NDRG1, A0A5G2QB68, CHP2, ZNF280C, RPAP1, CLOCK, CFAP299, CBX4, GMEB1, EZH1, SUGT1, CDK7, CPNE3, GABPB2, THOC5, MEX3A, POLR3G, PKD1, IER5, TAF12, TENT5C, FBXL5, MORF4L1, PRKCA,
AMIGO2, KDM2A, CIAO2B, SLC39A9, CHD8, PIDD1, DVL2, UBTF, A0A286ZI50, TAF9B, PITPNA, DDX41, DBF4, NR1H3, CASK, SEPTIN7, IL16, ZDHHC20, WTAP, RGS8, SCAF8, TOPBP1, A0A5G2RMZ1, BRSK1, DACT1,
P2RX6, LOC100156985, GTF2H4, SEPSECS, STYX, TPST1, CNOT10, NIBAN2, SERPINB10, RALGDS, CCN5, PIH1D1, A0A287B4I7, SNRK, LOC100738906, INTS2, WHR1, CERS2, RO60, ZC3H10, A0A8D0PET1, MUC1, NRDE2, F1SCI4, RAD51B,
PCBD1, RCOR3, EED, POU2F3, CALR, ZFTA, FBP1, CLIC3, CAMK1, NOL7, RBM25, PRPF38B, TAF13, FTSJ1, CTNNBL1, ILF2, FANCA, CBFB, CENPI, RTKN2, DPF3, TRIM8, TEAD1, LSM7, DNAJB5,
ZCCHC8, ZEB2, TAF10, ZNF318, CEBPB, CHMP4A, SNRNP40, CHMP7, CASP2, PCYT1A, ADRB2, A0A8W4FP24, TSEN2, SSUH2, ERBB4, C9orf78, IVNS1ABP, ZMAT1, ESRRB, BRD8, MAX, CELF2, UTP3, TRIM41, TBC1D1,
POLR2H, LYN, LOC110255272, FKBP5, MED12, MPHOSPH10, CSTF3, NUSAP1, ZMAT5, CDC14A, ANP32B, LOC100520248, LSM10, STAU2, ZZZ3, TRIM55, BRCA1, EMP2, A0A286ZSP8, ACAD9, RCBTB1, GTF3C6, EPS15L1, E2F1, ZNF12,
TRIM47, JMJD7, TREX1, TENM4, ASCL2, SART3, ERICH6, SPATA2, PRKCD, PARP2, NT5C, KCTD13, CUTC, DCAF12, ITPR3, PHF20, RNASEH2B, SMAD2, RRS1, THOC2, GNAI1, A0A8W4FA63, MYLK2, RWDD3, GTF3C4,
KAT6B, INO80, RERG, MSI1, SMARCC2, CAPG, ZNF385A, WDR33, MAU2, TAF9, A0A8W4FIS5, CMYA5, ZNF446, ADAD1, HDAC11, FHL5, H1-10, SEPHS1, NLRP2B, IMPDH1, ARMCX3, ORC3, DGKZ, DCTPP1, DRG1,
EEF1AKMT2, NDUFAF3, MITF, HYLS1, TAX1BP3, F1RF65, ATOSA, CAMK2N2, SF3B6, TADA3, TRPM7, A0A8W4FLZ6, RBMX2, GLMP, POLR1F, TIA1, NME7, PHLPP1, CDCA7, A0A8W4FFW1, GNA13, OCRL, LHX2, GTF2E2, NAMPT,
RIOX1, REC8, A0A287AE89, MLKL, SYCP3, RB1, F1SBB9, POLR2E, LHX1, DNAJA1, TFIP11, RSC1A1, TONSL, G3BP1, SNUPN, RPS6KA5, MED21, RUNX1T1, CAVIN1, ARHGAP19, BCCIP, LUC7L3, CAPN7, SMAD9, ZNF579,
LOC100514009, PYGM, ARID1A, MOV10, WDR48, SSU72, DGKI, CD74, METTL21C, PERM1, NIF3L1, ASXL2, S100A11, ELK3, MIF4GD, MIDEAS, A0A8W4FLR5, CNOT6L, TRIM52, DUSP8, E2F6, MIER3, FOXH1, HCK, POLD1,
TRA2A, ELP1, HARBI1, ERBB2, PCNA, CBX6, APC, MVB12A, ICE2, TFAP2A, INTS7, CBX8, CREB3L3, RAD23B, PSMC1, CWF19L1, INO80E, NOTCH4, ZMIZ2, TRADD, ZNF641, PTGES2, SPDYA, BAG3, IRF2,
TRIM45, RBL1, NFE2L1, LARP7, POLR3K, PAX7, SMN1, A0A8W4FE31, A0A287BPL9, RPS13, HTRA2, A0A8W4FRE8, SNAPC4, LRRC10, CBX3, PELI1, AQR, GTF3C5, ANKRD6, LRWD1, RAD52, CCHCR1, A0A286ZIN8, TEAD3, EIF4E,
BRMS1L, MLLT11, AHCTF1, MICAL2, ZNF484, ELL2, SRSF2, POU4F2, RPS3A, ACTR6, ESRP1, ZNF618, GPN3, GCAT, PHF21A, A0A286ZVF0, PSMB10, PAF1, CMIP, SRSF5, WDR82, LOC100515533, ZBTB26, MDM4, GADD45GIP1,
MEF2D, ZRANB2, RNF112, AIMP2, PTPN11, ABHD14B, HNRNPA3, CENPS, OSGEP, DRAP1, EIF3G, ACTL6A, ASAH1, AFF1, TULP3, MAP3K20, POGK, NUF2, SLC39A11, UBE2K, DBF4B, PTHLH, XPA, RANBP9, UBE3A,
MCC, CUL3, MMP14, ORC2, HELZ, FANCG, DDX59, TDP1, DNAJC17, RBFOX1, ZRANB3, MED30, GTF2H3, E2F4, RBBP8, ZNF41, EAF1, PIK3C2B, HNRNPD, USP31, RFX4, BICRA, PITX1, PRPF31, MYT1L,
CPNE2, FANCM, NUDT21, ZBED4, MYEF2, K7GP27, PHLPP2, A0A287A550, CAD, MED28, DNAAF4, F2Z522, PLSCR4, ACOT13, ERCC6L2, KAT2A, HNRNPH1, CTDSP1, GZMA, EXOSC3, XPO6, BOP1, IKZF5, RORC, BANP,
STK3, TNNI3K, SMAD5, A0A286ZN63, SWAP70, INCA1, LSM1, FER, SDCBP, PSEN1, MBD2, SUPT7L, DMC1, AIPL1, TRIM27, RPA3, PTK6, POU4F1, A0A287BEL9, EXOSC4, ZNF593, GRWD1, CHMP4B, POLR2L, FTSJ3,
MNDA, ALOX5, STK24, KMT2A, ZMYND11, ZBTB24, ARK2N, DPF1, AZIN2, TYMS, NKRF, MED22, TCF3, POU2AF3, TAF6, A0A287AVY0, CPSF3, DUSP3, CDC45, ZNF335, SNURF, A0A8W4FDY5, PNN, JUNB, CRNKL1,
ESS2, RANBP3, STRADA, GLI1, TEAD2, ARID2, FANCC, ATXN7L3, LYAR, SF3A3, ZBTB20, SART1, UBXN2A, POLR2J, PRKCE, F1RF63, NUP35, A0A287B0N5, DAZAP1, MED9, NDC80, SERPINB9, FLT4, NEDD9, HEXIM2,
NOTCH1, PIP5K1A, ZMAT2, TENT2, NOTCH3, COPS9, ZC3H7B, SGO1, BUB3, PPT1, PRMT5, BCAS2, ZC3H15, ANKRD16, RARS1, PPP2R3C, STK36, A0A287B846, PPWD1, IRF8, LSM8, IKZF1, SSRP1, A0A287AEL7, RBMX,
CBX2, A0A5G2R9I0, TARDBP, ALDH7A1, AFG2A, POLR3B, ZC3H7A, NOL11, SOX2, RAD17, SMG5, MED24, USP8, DNAJC7, SIX1, ELP6, UBQLN1, SMYD4, STK4, POP4, CHP1, E2F2, A0A286ZZK3, ZNF346, SRFBP1,
PIF1, PARP3, SYCP2L, SPHK1, COIL, CERS4, UBLCP1, HAT1, RCAN1, NFRKB, NR4A3, BTBD8, MFAP3L, CREB3L4, ZNF546, A0A8W4FAN2, PPM1D, A0A4X1SFM0, PRPF8, DHX33, TRIM7, FGFR2, MTREX, EEF1A1, ZNF827,
CDC25B, MICAL3, POLR3GL, RBL2, CCNA2, ELAVL1, ANKRD49, CDK1, ZNF300, ARNT2, A0A287B4W4, PKN1, GTF2B, CCDC86, ARHGAP11A, CDK5R1, FGFR1, PPP1R16B, RSF1, BUD13, PRUNE1, KCTD19, RNGTT, PSMA3, IPO11,
SMAD6, PLCB3, LOC102167001, UCKL1, TEX264, SUGP2, TAF4, PHC1, TCIRG1, VEZT, DR1, SPRY2, MYH9, THRAP3, LACC1, CEP164, BNIPL, CYGB, POU6F1, SLC7A6OS, PNRC1, RAD9A, GYG1, ZIC3, NFIX,
CNOT7, ARHGAP35, CELF3, WDR13, DDIT3, ECSIT, GINS2, CECR2, PHF20L1, UNCX, CTDP1, TMPO, ZBTB49, BAZ2A, KBTBD6, SMU1, DBX2, RPS6KA4, CTNNA1, CDADC1, DIP2B, NUP98, PREB, ZNF879, OBSCN,
TRIM25, A0A5G2R220, HSPA12A, A0A287AJR4, SLBP, MSANTD4, RMI1, NMI, PISD, TCEAL1, EGFR, LSM4, DOCK10, ERCC4, NHEJ1, XPOT, COMMD1, F1SNX3, RAD51, LOC100738508, LSM2, KIF2C, RCHY1, TOP1, RBFOX2,
CAMKK2, WBP11, DDX24, TAF2, ERCC8, PRMT6, GEMIN6, BCL11B, NFYC, PARP4, TXNRD1, NR2C2AP, FOXP1, CSTB, FBXW11, MEN1, PDCD6, MBLAC1, DDX39B, KAT14, SUGP1, HDAC8, EXOSC2, RNF168, ZNF512,
NCOR2, SF3B4, BCLAF3, ZBTB37, TAF11, GPER1, HEXIM1, OTX2, DMAP1, CARM1, RBKS, A0A8W4FBG9, YJU2, WDR5, KDM8, SRRM1, GADD45G, TTC5, IRF7, SLX4, ITGB1BP1, HDAC10, RCOR2, RNF216, YBEY,
ASB7, RMI2, NTMT1, ZNF639, CENPC, CNBP, ELP4, USP49, ATOSB, A0A8W4FRC8, POLD3, A0A8W4FCQ0, RFC5, COPS5, SPRYD4, NGDN, ZNF524, ERCC3, ELAC2, PYGO1, LOC100739490, MOCS2, A0A287AR38, ZFPM2, NUGGC,
MAGOH, TMEM115, CDC5L, CTR9, ZSWIM1, ZNF526, MPHOSPH8, ADAP1, CDC40, PLEKHF1, NOC4L, LOC102166335, INTS10, TERF2, EXOSC1, RAG2, MAF1, NFU1, IKZF2, RUNX1, HMGN3, POU3F2, PICALM, MAB21L1, BAZ1B,
COPS3, MLX, LSM3, LPP, TAF5L, ADRA1B, GAPDHS, POLE2, PIN1, DDX1, CTC1, SNRPN, CATIP, DUSP10, NAV2, SAV1, TCF4, PPIL2, MIER1, CUEDC2, RMDN3, EFTUD2, POLR2C, ZFP36L1, TTC3,
IRAK1BP1, GNB1L, JAK1, TUBB, C1D, PIAS4, RGS13, USP44, A0A8W4FGJ9, CTPS1, FAAP100, PPM1H, ZNF45, HDAC5, SREK1, SESN1, INPP4A, CIDEA, ATF1, ASCC2, SUPT16H, ZNF750, RSBN1L, UBE2I, USP43,
RALGAPA2, UBXN6, EEIG1, ANKRD11, HDAC2, NMD3, A0A8W4FPE7, CHEK1, INIP, SRRM2, EMSY, RPSA, DERPC, NEK9, FKBP3, PPP4R3A, RAD51C, MEAF6, NUP42, DUSP18, WDR77, LRRC41, PPP1R13L, A0A287ARI6, PPP1R7,
RAP1GDS1, C18orf21, SIN3B, FRAT1, RAMAC, CLNS1A, HAPSTR1, SCAND3, TRPS1, I3LUB6, SMARCC1, LSM6, HIRA, SGTA, DNAJC1, A0A8D1A1R6, ZC3H8, MFAP1, TLE5, SFSWAP, CTCF, MORF4L2, A0A5G2QMF2, SUPV3L1, SP3,
U2AF1L4, KDR, LIG4, IKBKE, SH3BP1, GATAD2A, RAPGEF1, A0A8W4FAJ6, CCS, A0A8W4F6Q3, NBN, HNRNPAB, RALBP1, CRYGC, ASH1L, SVIL, HDAC1, UBE2QL1, ARPC5, ORC5, ZMYM2, SUPT5H, ZNF576, SETD1A, ARL2BP,
DPF2, RNF34, SHFL, NR5A2, SF3B2, TNP3, A0A287BMQ8, ASF1B, EME1, CENPX, TRIM63, CENPO, DNAJC8, STAT4, CTBP1, UBQLN4, RAD23A, BUD23, E2F8, A0A8W4FHB9, IWS1, LOC106509183, EPC2, TUBD1, ARID1B,
PIM1, ZNF395, ZNF197, SIN3A, I3L6E6, ECD, SNRPC, TOP1MT, NEK1, BUD31, PTK2B, DDX54, POLR3C, A0A8W4F847, ERCC5, NFKB2, UBQLN2, CIDEC, WDR20, ABL1, FSD1, PLEKHO1, KDM1B, MIS12, ZNF580,
STPG4, YEATS4, ADARB1, ZBTB1, PSMB6, CHMP5, GTF2A1L, WARS1, HJURP, TK1, HCFC1, HOXC4, NUDT16L1, POU3F1, A0A4X1U5U3, CAMK1D, POLD2, CREB5, EIF2B5, SLIRP, NTAN1, HERC2, NCOA5, TRIM17, ZC3HAV1,
SYCE3, DCAF6, PPIL1, ZNF205, HR, SIAH2, ZW10, PKN3, POLN, SMC3, RPL22, PDLIM4, INTS9, NUMA1, CEP290, KAT5, A0A4X1STL2, RNF2, A0A8W4F6S9, OLA1, UBE2V2, CLSPN, CLIC4, PRKD2, ADAR,
POLR2G, TXNDC9, NAA10, GNL3L, PFKM, TCF7, RAD9B, PPAN, AURKAIP1, ZBTB32, NRF1, CNOT11, FBXO3, LHPP, MED16, TOPORS, NOC3L, FAAP24, IER2, VPS4B, MYSM1, KHDC4, ZBTB45, A0A8W4FMJ7, CBX1,
HIP1, PARP1, TRIM23, GADD45B, METTL1, ZMIZ1, ASB10, EIF3K, FZR1, RPS27L, ARL4D, ASCL1, ORC6, MTAP, MCM4, RAD1, FAN1, RANBP17, EPAS1, VGLL3, PINK1, RBM39, A0A8W4F7R9, CERS5, POLR3F,
USF1, WWP1, PDC, SETD1B, EXOSC6, A0A5G2RK01, PUF60, SNRPA1, ACBD6, CBX7, ANAPC16, HOMEZ, A0A8W4FMA1, POLA1, CELF1, WWP2, LOXL2, UBASH3A, SERTAD4, PSMC6, SMOX, ALKBH2, CIAPIN1, SUPT6H, SH3RF2,
TRIP6, DNAJC2, RING1, MMS19, MCM6, KARS1, DHX35, CNOT3, ZMYM3, SMARCE1, CCER1, MBD4, FAM110A, METTL27, MED7, DCP2, POLR2D, METTL6, MED18, CCDC89, POLR3A, ILF3, ARIH2, F1RMQ6, TSR1,
MED13L, KLK1, SUV39H1, RCC1, NOL10, PHACTR1, CWF19L2, MEIOSIN, RNF17, ESRP2, NOSTRIN, MGRN1, NUDT1, CERS6, RPA1, TRIM21, CENPT, SPC25, TOR1AIP1, KMT2E, ZNFX1, BCL9L, ZFP62, GRM1, SUPT3H,
SEM1, RPL6, A0A287BJ29, FBXO11, BCL6, TUNAR, STK38, CPNE1, FBXL17, TERF2IP, RPL10L, BIN1, HNRNPA2B1, EID1, MLH1, LOC100514469, TAF7L, SLC2A12, TSLIG3B, POLE, NUP160, ADAD2, HMGXB4, RNF220, RPRD1A,
CNOT4, LAGE3, TSC22D1, HOXC12, FKTN, ELL3, MACROD2, RNF14, HNF1A, SMPX, ARHGAP39, XRCC6, U2AF2, TRPM6, CWC22, MAD1L1, TNFAIP1, CAMKMT, NIP7, TGM2, UBIAD1, KAT8, GINS1, CDCA8, DOK1,
QTRT1, CTNNA2, INO80C, NPM1, SMUG1, U2AF1, FBP2, MTA2, AATF, USP16, WWOX, HNRNPA1, ZCRB1, C17H20orf204, VPS25, CAV2, HOXB4, ZNF662, SKAP1, CDC27, ZRSR2, SESN3, MYO1C, MYNN, MAP2K1,
LOC110261334, CSTF2T, TATDN1, RAI14, ZNF667, RSPO1, SLU7, TCEAL7, HOXD12, PKHD1, PSMC3, MED14, HAPSTR2, F1SA35, GTPBP4, DNAJC27, FAM47E, MED15, MTMR2, ERF, DNAJB8, RBM42, CDKN1B, PIAS3, PRDM1,
PAX6, FAM3D, GMFG, FRK, RBPMS, EP300, TRAF4, ZNHIT1, TENT5B, NOX4, NEK6, LOC100624586, MYBBP1A, ANKRD17, UPF1, KHDRBS1, RNPC3, A0A5G2QGE6, POU2AF1, NDRG2, FBXO25, SNRPD3, WDR18, E2F5, PIK3C2A,
NEMF, POLR1C, HDAC3, MAML1, ANKHD1, HUS1, RAD21, FSD2, PPIE, ZNF25, NAF1, SPTBN1, ORC1, UHRF1, ZNF706, CCNG1, UPF2, A0A8W4FCY3, RNF11, RBM45, BIVM, TBX3, UFL1, WBP4, TPPP,
FLI1, PHC3, ZNF853

Genes annotated directly: is active in, IBA | located in, IEA; ISS (29):
DMRT1, NR0B1, USP37, VCP, ATM, SRPK3, KLF9, JUP, RTCB, SREBF1, ESR2, VDR, CLU, EGR2, SOD1, MYOCD, SRY, GATA6, NR3C1, HSPB1, ISG20, ESR1, MYC, WT1, MYOG,
RAG1, NFATC1, ANXA1, HMGB2

Genes annotated directly: is active in, IEA | located in, IEA (32):
- ADARB2 (adenosine deaminase RNA specific B2 (inactive))
- AHDC1 (AT-hook DNA binding motif containing 1)
- AMBRA1 (autophagy and beclin 1 regulator 1)
- ERCC1 (ERCC excision repair 1, endonuclease non-catalytic subunit)
- FBXW7 (F-box and WD repeat domain containing 7)
- INTS14 (integrator complex subunit 14)
- INTS8 (integrator complex subunit 8)
- KLHDC2 (kelch domain containing 2)
- LOC100620274 (U5 small nuclear ribonucleoprotein TSSC4)
- MCRIP2 (MAPK regulated corepressor interacting protein 2)
- MSL2 (MSL complex subunit 2)
- NELFB (negative elongation factor complex member B)
- NELFE (negative elongation factor complex member E)
- OTUD3 (OTU deubiquitinase 3)
- POLQ (DNA polymerase theta)
- PSMA1 (proteasome 20S subunit alpha 1)
- PSMA2 (proteasome 20S subunit alpha 2)
- PSMA4 (proteasome 20S subunit alpha 4)
- PSMA5 (proteasome 20S subunit alpha 5)
- RIPK3 (receptor interacting serine/threonine kinase 3)
- SHMT2 (serine hydroxymethyltransferase 2)
- SPSB3 (splA/ryanodine receptor domain and SOCS box containing 3)
- STUB1 (STIP1 homology and U-box containing protein 1)
- SUPT4H1 (SPT4 homolog, DSIF elongation factor subunit)
- TAF7 (TATA-box binding protein associated factor 7)
- TASOR2 (transcription activation suppressor family member 2)
- TNRC18 (trinucleotide repeat containing 18)
- TRNT1 (tRNA nucleotidyl transferase 1)
- XPO4 (exportin 4)
- YARS1 (tyrosyl-tRNA synthetase 1)
- YTHDC1 (YTH N6-methyladenosine RNA binding protein C1)
- ZNF800 (zinc finger protein 800)

Genes annotated directly: is active in, IEA (29):
- RGPD4 (RANBP2 like and GRIP domain containing 4)
- DDX56 (DEAD-box helicase 56)
- HIGD2A (HIG1 hypoxia inducible domain family member 2A)
- PAPSS2 (3'-phosphoadenosine 5'-phosphosulfate synthase 2)
- INTS15 (integrator complex subunit 15)
- LETMD1 (LETM1 domain containing 1)
- TUG1 (taurine up-regulated 1)
- TSLIG1 (tRNA splicing ligase complex subunit 1)
- SPINDOC (spindlin interactor and repressor of chromatin binding)
- PRAME (PRAME nuclear receptor transcriptional regulator)
- AARS1 (alanyl-tRNA synthetase 1)
- MAT2A (methionine adenosyltransferase 2A)
- ELANE (elastase, neutrophil expressed)
- STRAP (serine/threonine kinase receptor associated protein)
- PAK2 (p21 (RAC1) activated kinase 2)
- ENDOD1 (endonuclease domain containing 1)
- ARMC5 (armadillo repeat containing 5)
- NPR2 (natriuretic peptide receptor 2)
- MPO (myeloperoxidase)
- UVSSA (UV stimulated scaffold protein A)
- DAPL1 (death associated protein like 1)
- INTS1 (integrator complex subunit 1)
- DNLZ (DNL-type zinc finger)
- SCG5 (secretogranin V)
- FBXO42 (F-box protein 42)
- PPHLN1 (periphilin 1)
- DUT (deoxyuridine triphosphatase)
- RNF7 (ring finger protein 7)
- STIP1 (stress induced phosphoprotein 1)

Genes annotated directly: located in, IEA; ISS | is active in, IBA (11):
AR CDC25C HNF1B MAEL MDC1 MEF2A MEF2C PRKAA1 PRKACB SPI1 STAT5B

Genes annotated directly: is active in, IBA | located in, ISS; IEA (33):
CRYAB, PRKAA2, FABP4, CCND2, FBXO32, CGAS, IKBKG, RPS3, F1RTW1, SOX11, HOPX, CRYAA, ID2, TCF19, PPARGC1A, HSP90AA1, SOX10, SUMO1, PLCZ, SOX4, AURKB, HSPA1A, TALDO1, TFE3, MCIDAS,
FOXL2, KPNA7, THRA, H1-8, DCPS, RACK1, P62802, SMYD2

Genes annotated directly: part of, IEA (6):
PBK, HIGD1A, SYNE2, RGS10, NBEA, RGS4

Genes annotated directly: is active in, IBA | located in, ISS (9):
ADIG, MT-2B, MT1A, MT1C, MT1D, MT1E, MT1F, MT2B, MT3

Genes annotated directly: located in, ISS; IEA (45):
- ACTB (actin beta)
- AHCY (adenosylhomocysteinase)
- ANGEL1 (angel homolog 1)
- ARL3 (ADP ribosylation factor like GTPase 3)
- BHMT (betaine--homocysteine S-methyltransferase)
- BIRC5 (baculoviral IAP repeat containing 5)
- CLIC1 (chloride intracellular channel 1)
- COPS4 (COP9 signalosome subunit 4)
- DES (desmin)
- DHX16 (DEAH-box helicase 16)
- EIF4A3 (eukaryotic translation initiation factor 4A3)
- FH (fumarate hydratase)
- FUNDC2 (FUN14 domain containing 2)
- FYN (FYN proto-oncogene, Src family tyrosine kinase)
- GNAQ (G protein subunit alpha q)
- GON7 (GON7 subunit of KEOPS complex)
- HORMAD1 (HORMA domain containing 1)
- IGFBP5 (insulin like growth factor binding protein 5)
- IL1A (interleukin 1 alpha)
- IRF1 (interferon regulatory factor 1)
- JAK2 (Janus kinase 2)
- KEAP1 (kelch like ECH associated protein 1)
- LY6G5B (lymphocyte antigen 6 family member G5B)
- MAGED1 (MAGE family member D1)
- MED1 (mediator complex subunit 1)
- NFKBIA (NFKB inhibitor alpha)
- NME2 (NME/NM23 nucleoside diphosphate kinase 2)
- NR5A1 (nuclear receptor subfamily 5 group A member 1)
- NSRP1 (nuclear speckle splicing regulatory protein 1)
- PLAGL1 (PLAG1 like zinc finger 1)
- POLR2I (RNA polymerase II subunit I)
- PPIA (peptidylprolyl isomerase A)
- PPP2CB (protein phosphatase 2 catalytic subunit beta)
- PSMC5 (proteasome 26S subunit, ATPase 5)
- RAE1 (ribonucleic acid export 1)
- RHOA (ras homolog family member A)
- RNF114 (ring finger protein 114)
- ROCK2 (Rho associated coiled-coil containing protein kinase 2)
- RPLP0 (ribosomal protein lateral stalk subunit P0)
- SMAD3 (SMAD family member 3)
- SMAD4 (SMAD family member 4)
- TGFB1 (transforming growth factor beta 1)
- TOP2A (DNA topoisomerase II alpha)
- TRAF6 (TNF receptor associated factor 6)
- TRAPPC2 (trafficking protein particle complex subunit 2)

Genes annotated directly: located in, ISS (6):
PDE2A AIF1 LMNA CAPN3 TYRO3 SRSF1

Complexes and other annotated entities (20):
- lncRNA (ENSSSCG00035033174.1): located in, IEA
- lncRNA (ENSSSCG00025045359.1): located in, IEA
- sRNA (ENSSSCG00070017337.1): located in, IEA
- lncRNA (ENSSSCG00030003177.1): located in, IEA
- lncRNA (ENSSSCG00065056482.1): located in, IEA
- sRNA (ENSSSCG00070023518.1): located in, IEA
- lncRNA (ENSSSCG00005029672.1): located in, IEA
- lncRNA (ENSSSCG00025076238.1): located in, IEA
- lncRNA (ENSSSCG00015010186.1): located in, IEA
- lncRNA (ENSSSCG00055024826.1): located in, IEA
- sRNA (ENSSSCG00070000828.1): located in, IEA
- lncRNA (ENSSSCG00035023802.1): located in, IEA
- sRNA (ENSSSCG00070017344.1): located in, IEA
- sRNA (ENSSSCG00070000822.1): located in, IEA
- sRNA (ENSSSCG00070010510.1): located in, IEA
- sRNA (ENSSSCG00070010516.1): located in, IEA
- sRNA (ENSSSCG00070000818.1): located in, IEA
- lncRNA (ENSSSCG00050028526.1): located in, IEA
- sRNA (ENSSSCG00070010517.1): located in, IEA
- sRNA (ENSSSCG00070000812.1): located in, IEA

Identifier: GO:0005634
Synonyms: cell nucleus
Parent terms: is a intracellular membrane-bounded organelle
Child terms with annotated genes: nuclear envelope (300); nuclear microtubule (1); nuclear lumen (2873); nuclear inclusion body (10); germ cell nucleus (16); pronucleus (9); nuclear protein-containing complex (1153)
